GO term: ribosomal small subunit binding
Species: Xenopus tropicalis
Database: Gene Ontology annotations
Description: Binding to a small ribosomal subunit.
Identifier: GO:0043024
Parent terms: is a ribosome binding
Aspect: molecular function
Evidence codes: IBA biological aspect of ancestor; IEA electronic annotation; ISS sequence or structural similarity

Genes annotated directly (1):
- ptcd3 (pentatricopeptide repeat domain 3): enables, IEA; ISS

Genes annotated directly: enables, IBA (4):
- eral1 (Era-like 12S mitochondrial rRNA chaperone 1)
- eif1b (eukaryotic translation initiation factor 1B)
- abce1 (ATP binding cassette subfamily E member 1)
- eif1 (eukaryotic translation initiation factor 1)
